# androstenedione CTD 00005400

Organism: Homo sapiens
Source: Enrichr library DSigDB
Set type: genes related to a drug: targets, kinase assay hits, perturbation signatures and literature links
Resource: http://tanlab.ucdenver.edu/DSigDB/DSigDBv1.0/

Genes (26):
- GSTA2 (glutathione S-transferase alpha 2)
- CYP17A1 (cytochrome P450 family 17 subfamily A member 1)
- GSTA3 (glutathione S-transferase alpha 3)
- AKR1C3 (aldo-keto reductase family 1 member C3)
- ABCG5 (ATP binding cassette subfamily G member 5)
- ABCG2 (ATP binding cassette subfamily G member 2 (JR blood group))
- DHRS7 (dehydrogenase/reductase 7)
- NCOA2 (nuclear receptor coactivator 2)
- ESR1 (estrogen receptor 1)
- TNF (tumor necrosis factor)
- CYP19A1 (cytochrome P450 family 19 subfamily A member 1)
- TDP1 (tyrosyl-DNA phosphodiesterase 1)
- GSTA1 (glutathione S-transferase alpha 1)
- NR3C1 (nuclear receptor subfamily 3 group C member 1)
- ABCG8 (ATP binding cassette subfamily G member 8)
- LHB (luteinizing hormone subunit beta)
- KLK3 (kallikrein related peptidase 3)
- CYP3A4 (cytochrome P450 family 3 subfamily A member 4)
- AR (androgen receptor)
- HSD3B1 (hydroxy-delta-5-steroid dehydrogenase, 3 beta- and steroid delta-isomerase 1)
- MTOR (mechanistic target of rapamycin kinase)
- CREBBP (CREB binding lysine acetyltransferase)
- HSD17B3 (hydroxysteroid 17-beta dehydrogenase 3)
- HSD17B10 (hydroxysteroid 17-beta dehydrogenase 10)
- HSD17B2 (hydroxysteroid 17-beta dehydrogenase 2)
- NCOA3 (nuclear receptor coactivator 3)
